GO term: Holliday junction resolvase complex
Species: Macaca mulatta
Database: Gene Ontology annotations
Description: An endodeoxyribonuclease complex that resolves the 4-way DNA intermediates of a Holliday junction into two separate duplex DNA molecules. Can be branch-migration associated.
Identifier: GO:0048476
Synonyms: resolvasome
Parent terms: is a endodeoxyribonuclease complex
Aspect: cellular component
Evidence codes: IBA biological aspect of ancestor; IEA electronic annotation

Genes annotated directly (4):
- EME1 (essential meiotic structure-specific endonuclease 1): part of, IBA; IEA
- EME2 (essential meiotic structure-specific endonuclease subunit 2): part of, IBA; IEA
- MUS81 (MUS81 structure-specific endonuclease subunit): part of, IEA; IBA
- SLX4 (SLX4 structure-specific endonuclease subunit): colocalizes with, IEA
